Kinase: MAP2K5 (mitogen-activated protein kinase kinase 5)
Organism: Homo sapiens
Source: KEA3, prePPI library
Content: binding partners predicted by PrePPI

Interacting proteins (608):
AAAS, AAK1, ABL1, ABL2, ABTB2, ACVR1, ACVR1B, ACVR1C, ACVR2B, ADAM10, ADAM17, ADNP, ADRB2, AGAP5, AGGF1, AKAP11, AKT1, AKT2, AKT3, ALK, ALMS1, ALPK3, AMOT, ANAPC2, ANKEF1,
ANKMY2, ANKRD11, ANKRD16, ANKRD26, ANKRD36B, ANKRD37, ANKRD65, ANKRD9, APC, APP, AR, ARAF, ARIH2, ARMC10, ARRB2, ASB7, ASB8, ASRGL1, ATG16L1, ATM, AURKA, AVP, AXIN1, B4GALT1, BAD,
BAP1, BAZ1B, BBS2, BCAR1, BCAS3, BCL2, BCOR, BMPR1A, BMPR2, BMX, BRAF, BRCA1, BRCA2, BTRC, C2CD3, CAMK1, CAMK1D, CAMK2A, CAMK2B, CAMK2D, CAMK2G, CAMKK1, CAMKK2, CAPRIN2, CASK,
CASP3, CASP8, CAV3, CCNA2, CCNB1, CCND1, CCND2, CCND3, CCNE1, CCNG1, CCNP, CCNT1, CCNY, CDC37, CDC42BPA, CDC42BPB, CDC42BPG, CDH4, CDK1, CDK10, CDK11A, CDK11B, CDK13, CDK16, CDK2,
CDK4, CDK5, CDK5R1, CDK6, CDK9, CDKL2, CDKL3, CDKN1A, CDKN1B, CDKN2A, CDKN2B, CDKN2C, CDKN2D, CEBPB, CEP43, CERT1, CHD7, CHEK1, CHUK, CILK1, CLK4, COL8A2, CREB1, CRKL, CRYAA,
CSK, CSNK1A1, CSNK1D, CSNK1E, CSNK1G1, CSNK1G2, CSNK2A1, CSNK2A2, CSNK2A3, CSNK2B, CTNNB1, CUL1, CUL3, CXCL16, CYP7B1, DAB2, DAPK1, DAPK2, DAPK3, DAXX, DCLK1, DDR2, DEAF1, DLX5, DLX6,
DMPK, DNAJB2, DNPH1, DSCAM, DSTYK, DUSP10, DVL2, DVL3, DYNC1H1, DYRK1A, DZANK1, EDN1, EFCAB7, EGFR, EIF2AK1, EIF2AK4, EIF4B, ELAVL1, EML4, EML5, ENO1, EP300, EPS15, ERBB2, ERBB3,
ERBB4, ERBIN, ESR1, ESR2, ESRRA, ESYT2, EXTL3, FBXW2, FBXW4, FEM1A, FER, FGF1, FGF2, FGF7, FGFR1, FGFR2, FGFR4, FGFRL1, FLT1, FOXE3, FOXN1, FRS2, FXN, FYN, FZD7,
GAB2, GABPB1, GABPB2, GAS1, GCH1, GLI3, GNA11, GNA12, GNAI2, GNAL, GNAQ, GNAS, GNB1, GNB2, GNB5, GPANK1, GRB2, GRK2, GRK5, GRK6, GRN, GSK3A, GSK3B, GYS1, HACE1,
HBEGF, HDAC1, HDAC2, HDAC3, HEMK2, HEXIM1, HGS, HIPK1, HIPK2, HIPK3, HNF4A, HRH3, HSF1, HSP90AA1, HSP90AB1, IBTK, ICOSLG, IGF1, IGF1R, IGFBP1, IGFBP7, IHH, IKBKB, IKBKE, IKZF1,
IL6ST, ILK, ING4, INS, INSR, INVS, IRAK1, IRAK4, IRS1, IRS2, ISLR2, ITCH, ITGA4, ITK, JAK1, JAK2, JAK3, KALRN, KAT5, KAZALD1, KDR, KIDINS220, KIT, KSR1, LACRT,
LAMB1, LAMC1, LATS1, LATS2, LIMK1, LIMK2, LMNA, LNX2, LRRK2, LY6G6F, LYN, MADD, MAP1B, MAP2K1, MAP2K2, MAP2K4, MAP2K5, MAP2K6, MAP2K7, MAP3K1, MAP3K10, MAP3K11, MAP3K12, MAP3K13, MAP3K14,
MAP3K2, MAP3K20, MAP3K21, MAP3K3, MAP3K4, MAP3K5, MAP3K6, MAP3K7, MAP3K8, MAP3K9, MAP4K1, MAP4K2, MAP4K3, MAP4K4, MAP4K5, MAPK1, MAPK10, MAPK11, MAPK12, MAPK14, MAPK3, MAPK6, MAPK7, MAPK8, MAPK8IP1,
MAPK8IP3, MAPK9, MAPKAPK2, MAPKAPK5, MAPT, MARK2, MARK3, MARK4, MAST2, MAST3, MAST4, MASTL, MATK, MCC, MDM2, MED1, MEN1, MIB1, MINK1, MKNK1, MMS19, MNAT1, MPHOSPH8, MRTFB, MTOR,
MYC, MYLK, MYLK2, MYOD1, NAP1L1, NBAS, NCK1, NCOR1, NCOR2, NEDD1, NEK1, NEK3, NEK4, NEK6, NEK9, NF2, NFATC3, NFKBIZ, NGF, NIPBL, NLK, NME1, NME2, NOG, NOL8,
NOTCH1, NOTCH2, NPM1, NPR1, NRG1, NSD3, NTN1, NTRK3, NUB1, NUDT12, NUMA1, NXF1, OGFR, OXSR1, PAK1, PAK2, PAK4, PAN2, PARD6A, PARP1, PASK, PDCD1LG2, PDGFB, PDGFRA, PDGFRB,
PDPK1, PEAK1, PEBP1, PEX5, PGR, PHB2, PHIP, PHKG2, PIK3CA, PIK3CB, PIK3R4, PKD1, PKN1, PKN2, PKN3, PLA2G6, PLK1, PLK2, PLK3, PLK4, PML, PPARG, PPFIA4, PPP1R12A, PPP1R12C,
PPP1R27, PPP2CA, PPP2R1A, PRKAA1, PRKACA, PRKACB, PRKACG, PRKAG1, PRKAR1B, PRKAR2A, PRKAR2B, PRKCA, PRKCB, PRKCD, PRKCE, PRKCG, PRKCI, PRKCQ, PRKCZ, PRKD1, PRKD3, PRKDC, PRKG1, PRKG2, PSEN1,
PSKH2, PSMD10, PTEN, PTK2, PTK2B, PTK6, PTPN11, PTPRJ, RAB29, RAD23B, RAF1, RARA, RASA1, RB1, RB1CC1, RBBP4, RBBP7, RBM45, RBPMS, RDX, REPS1, RERG, RET, RIPK1, RIPK2,
RIPK3, ROCK1, ROCK2, RPL28, RPS6KA1, RPS6KA3, RPS6KA5, RPS6KB1, RPS6KB2, RPS6KC1, RPTOR, RTN4, RUNX3, RXRA, RYK, SCYL1, SFN, SGK2, SGK3, SH2D3C, SHC1, SIK1, SIK2, SIK3, SIRT3,
SMAD2, SMAD3, SMAD4, SNRK, SNX17, SOCS1, SOCS2, SOCS3, SOX2, SOX4, SPEG, SPTAN1, SPTBN4, SQSTM1, SRC, SRPK1, SRPK2, STAMBP, STAT1, STAT3, STAT5A, STAT5B, STK11, STK16, STK24,
STK25, STK3, STK32A, STK32C, STK36, STK38, STK38L, STK4, STRADA, STRADB, STRAP, SUMO1, SUMO2, SYK, TACR1, TAF9, TAF9B, TAOK1, TAOK2, TAOK3, TBCK, TBX18, TCF3, TEK, TESK1,
TESK2, TFG, TGFA, TGFB1, TGFBR1, TGFBR2, TLK1, TLK2, TMEM123, TNFSF11, TNIK, TNKS, TNKS2, TP53, TP73, TRAF2, TRAF6, TRIB1, TRIB3, TRIM28, TSC1, TSC2, TSSK2, TSSK3, TSSK6,
TTBK2, TTK, TTN, UBD, UBXN2A, UCN, ULK1, ULK2, ULK3, UTS2R, VCAM1, VCP, VEGFA, VEGFC, VRK3, WDR11, WDR33, WDR70, WDR77, WDTC1, WNK2, WNT7A, XRCC6, YBX3, YES1,
YWHAE, YWHAG, YWHAQ, YWHAZ, ZAP70, ZEB2, ZMIZ1, ZMYND8
